Set: PMC3169412__F1
Species: Homo sapiens
Database: Harmonizome dataset PFOCR Pathway Figure Associations 2024
Description: Fatty-acid biosynthetic pathway for R (Pathway Figure Optical Character Recognition, )
Study: PMC3169412
Link: https://pfocr.wikipathways.org/figures/PMC3169412__F1.html
Set type: pathway
Association: protein-pathway associations extracted from figures in published literature
Measurement: association by literature curation

Genes (7):
- FAS (Fas cell surface death receptor)
- AR (androgen receptor)
- ACP1 (acid phosphatase 1)
- FOS (Fos proto-oncogene, AP-1 transcription factor subunit)
- FES (FES proto-oncogene, tyrosine kinase)
- FASN (fatty acid synthase)
- FBL (fibrillarin rRNA 2'-O-methyltransferase)
